GO term: alkylglycerone-phosphate synthase activity
Species: Bos taurus
Database: Gene Ontology annotations
Description: Catalysis of the reaction: 1-acyl-glycerone 3-phosphate + a long-chain alcohol = 1-alkyl-glycerone 3-phosphate + a long-chain acid anion.
Identifier: GO:0008609
Parent terms: is a transferase activity, transferring alkyl or aryl (other than methyl) groups
Aspect: molecular function
Evidence codes: IEA electronic annotation

Genes annotated directly (1):
- AGPS (alkylglycerone phosphate synthase): enables, IEA
